Relations of Saccharomyces cerevisiae RFC2 in curated interaction databases, through Pathway Commons

RFC2 interacts with CCT8 (IntAct) [PMID 11805837, 19536198]; CPA2 (IntAct/BioGRID) [PMID 11805837]; DSN1 (BioGRID) [PMID 21107429]; IMD3 (IntAct/BioGRID) [PMID 16429126]; MDH2 (IntAct/BioGRID) [PMID 11805837]; MRX5 (IntAct) [PMID 14690591]; NAB2 (BioGRID) [PMID 19840948]; PGM2 (IntAct/BioGRID) [PMID 11805837]; RFC1 (IntAct/BioGRID) [PMID 8995429, 11432854, 12390024, 14530260, 15201901, 16429126 and 1 more]; RFC3 (IntAct/BioGRID) [PMID 8995429, 10913172, 11432854, 11805826, 11805837, 12390024 and 7 more]; RFC4 (IntAct/BioGRID) [PMID 8995429, 11432854, 11805826, 11805837, 12390024, 14530260 and 3 more]; RFC5 (IntAct/BioGRID) [PMID 8995429, 9710632, 11283351, 11432854, 12390024, 14530260 and 4 more]; RPL7A (IntAct) [PMID 16429126]; SSA1 (IntAct) [PMID 19536198]; SSA2 (IntAct) [PMID 16429126, 19536198]; USO1 (IntAct) [PMID 16429126].
RFC2 is in a complex with RFC1 (IntAct) [PMID 14681455, 15952889]; RFC3 (IntAct) [PMID 14681455, 15952889, 15964801, 23499004, 26212319]; RFC4 (IntAct) [PMID 14681455, 15952889, 15964801, 23499004, 26212319]; RFC5 (IntAct) [PMID 14681455, 15952889, 15964801, 23499004, 26212319].